Organism: Caenorhabditis elegans
Source: WormEnrichr library Coexpression Predicted GO Biological Process 2018
Set type: genes predicted for the term from their co-expression with genes already linked to it

Genes (200):
aat-5, abts-3, acr-19, acy-2, aex-3, aex-6, amt-3, avr-14, avr-15, bug-1, cab-1, cal-4, camt-1, cat-1, ccb-1, cdka-1, ceh-18, ceh-24, cha-1, che-12, cho-1, cka-2, ckk-1, ckr-2, clip-1,
cmk-1, cpna-4, cpna-5, cwp-5, daf-37, daf-5, deg-3, dgk-1, dkf-2, dlk-1, dop-1, dop-2, dop-3, dop-5, dyc-1, dyn-1, eat-4, egl-10, egl-19, egl-2, egl-21, egl-23, egl-3, egl-36, egl-47,
egl-8, F10E7.9, F21D12.3, F54C9.7, flp-1, flp-11, flp-12, flp-13, flp-18, flp-7, flp-9, frm-3, gar-1, gar-2, gar-3, gbb-1, gbb-2, gcy-15, gcy-28, glc-3, glr-3, glr-5, gnrr-4, gpa-2, gpa-3,
gpa-7, gpcp-1, grk-2, hif-1, ida-1, jnk-1, jph-1, K09E9.4, kcc-2, kcnl-2, kin-1, kin-2, kin-29, klu-1, klu-2, kvs-1, lgc-30, lgc-38, lgc-39, lgc-41, lgc-46, lgc-50, lgc-56, lgc-57, lgc-58,
lin-14, lin-18, lite-1, lron-14, M03C11.1, madd-4, marc-5, mec-1, mec-18, mef-2, mgl-2, mgl-3, mod-1, nac-3, nca-2, ncx-4, nep-2, nhr-6, nlp-1, nlp-14, npr-16, npr-18, npr-27, npr-28, npr-3,
odr-10, olrn-1, pde-1, pde-3, pde-4, pdfr-1, plc-1, ptl-1, qui-1, rab-3, rab-37, rbf-1, rga-6, rimb-1, sad-1, saeg-1, sbt-1, scd-2, ser-2, ser-7, slo-1, slo-2, snet-1, sng-1, snn-1,
snt-1, snt-3, snt-4, snt-5, snt-7, sol-1, sta-1, sulp-1, syd-1, tag-180, tax-6, tbc-16, tbc-8, tig-2, tmc-1, tom-1, tpa-1, trk-1, trp-1, trp-2, twk-17, twk-29, twk-43, twk-7, twnk-1,
tyra-3, ubc-17, ubc-21, unc-10, unc-103, unc-104, unc-13, unc-14, unc-17, unc-18, unc-2, unc-25, unc-31, unc-36, unc-41, unc-43, unc-47, unc-49, unc-58, unc-64, unc-7, unc-77, unc-79, unc-80, unc-9

Gene set: inorganic anion transmembrane transport (GO:0098661)
